# neuromast hair cell differentiation (GO:0048886)

Organism: Danio rerio
Source: FishEnrichr library GO Biological Process GeneRIF Predicted zscore
Set type: genes predicted for the term from their co-expression with genes already linked to it

Genes (80):
ajuba, arf1, arf5, ascl1a, ascl1b, aurkb, boc, carm1, ccndx, cdk2, cdkn1ca, celf1, cemip2, col18a1a, crabp2a, ctbp1, ctnnb2, cyp26c1, dbx1b, ddx39ab, dhfr, dla, dld, dlx3b, dlx5a,
dvl2, elavl1a, elovl4b, ewsr1a, fbl, fgf10a, fgfr1a, fscn2b, fzd7a, gar1, gbx2, gli2a, greb1, hcfc1a, her8a, hgfa, hoxd4a, hs3st3l, id1, igf2bp1, inhbb, mdka, ndrg1b, net1, nkx6-1,
nolc1, notch3, olig4, otol1a, pcna, pcsk5a, pitx3, plod1a, prim1, rad21a, rarab, ryk, sae1, sec31a, selenoh, six3b, smarca4a, smo, sox11a, sox21a, ssrp1a, tbx2a, tfap2a, tnnt2c, tnnt3a,
ube2ib, vangl2, vsx2, wls, yap1
